inner acrosomal membrane
Rattus norvegicus, Gene Ontology annotations

The acrosomal membrane region that underlies the acrosomal vesicle and is located toward the sperm nucleus. This region is responsible for molecular interactions allowing the sperm to penetrate the zona pellucida and fuses with the egg plasma membrane.

Identifier: GO:0002079
Parent terms: is a cytoplasmic vesicle membrane; part of acrosomal membrane
Aspect: cellular component
Evidence codes: IBA biological aspect of ancestor; IDA direct assay; IEA electronic annotation; ISO sequence orthology; ISS sequence or structural similarity

Genes annotated directly (8):
- Cd46 (CD46 molecule): located in, IDA PMID:15215199; IEA
- Cd46l1 (CD46 molecule like 1): located in, IEA
- Eqtn (equatorin): is active in, IBA | located in, ISS; IEA; ISO
- Izumo3 (IZUMO family member 3): located in, IEA; ISO
- Spaca4 (sperm acrosome associated 4): located in, IEA; ISO
- Tmco2 (transmembrane and coiled-coil domains 2): located in, IDA PMID:32592233; IEA
- Tmem190 (transmembrane protein 190): located in, ISO
- Tmem225 (transmembrane protein 225): located in, IEA; ISO
